Organism: Homo sapiens
Source: miEAA, miRTarBase mature

microRNAs (38):
hsa-miR-548x-3p, hsa-miR-548aq-3p, hsa-miR-548aj-3p, hsa-miR-665, hsa-miR-107, hsa-miR-548h-3p, hsa-miR-6840-3p, hsa-miR-548am-3p, hsa-miR-548j-3p, hsa-miR-3161, hsa-miR-599, hsa-miR-766-3p, hsa-miR-1227-3p, hsa-miR-3689d, hsa-miR-101-3p, hsa-miR-548bb-3p, hsa-miR-548ae-3p, hsa-miR-582-5p, hsa-miR-7849-3p, hsa-miR-6880-5p, hsa-miR-103a-3p, hsa-miR-6134, hsa-miR-3925-3p, hsa-miR-7847-3p, hsa-miR-6851-5p,
hsa-miR-378a-3p, hsa-miR-4252, hsa-miR-548d-3p, hsa-miR-548ah-3p, hsa-miR-3160-5p, hsa-miR-655-5p, hsa-miR-548ac, hsa-miR-4717-3p, hsa-miR-4537, hsa-miR-548z, hsa-miR-3200-5p, hsa-miR-145-5p, hsa-miR-5195-3p

microRNA set: ZNF100
